GABPB1-AS1 (Homo sapiens): relations recorded in curated interaction databases

GABPB1-AS1 interacts with NXF1 (BioGRID) [PMID 22658674]; SHMT2 (BioGRID) [PMID 22658674].